Phenotype: protein/peptide modification: decreased (part 3 of 3)
Species: Saccharomyces cerevisiae S288C
Database: Saccharomyces Genome Database phenotype annotations
Description: The covalent modification of a specified protein.
Child terms with annotated genes: protein/peptide modification: decreased (polyhexamethylene biguanide) (3); protein/peptide modification: decreased (nocodazole) (4); protein/peptide modification: decreased (1-NM-PP1) (5); protein/peptide modification: decreased (tunicamycin) (3); protein/peptide modification: decreased (monensin A) (26); protein/peptide modification: decreased (methylglyoxal) (1); protein/peptide modification: decreased (4-nitroquinoline N-oxide) (2); protein/peptide modification: decreased (amitrole) (2); protein/peptide modification: decreased (hydrogen peroxide) (3); protein/peptide modification: decreased (menadione) (1); protein/peptide modification: decreased (valproic acid) (5); protein/peptide modification: decreased (caffeine) (3); protein/peptide modification: decreased (sodium chloride) (2); protein/peptide modification: decreased (N-benzyloxycarbonyl-L-leucyl-L-leucyl-L-leucinal) (4); protein/peptide modification: decreased (methyl methanesulfonate) (16); protein/peptide modification: decreased (glucitol) (1); protein/peptide modification: decreased (hydroxyurea) (1); protein/peptide modification: decreased (phleomycin) (1); protein/peptide modification: decreased (L-cysteine) (1); protein/peptide modification: decreased (L-lysine) (2); protein/peptide modification: decreased (sulfometuron methyl) (1); protein/peptide modification: decreased (Calcofluor White) (2); protein/peptide modification: decreased (ethanol) (1); protein/peptide modification: decreased (methyl methanesulfonate | sirolimus) (1); protein/peptide modification: decreased (trisodium vanadate) (2); protein/peptide modification: decreased (L-methionine) (1); protein/peptide modification: decreased (sirolimus) (1); protein/peptide modification: decreased (caspofungin) (1); protein/peptide modification: decreased (potassium chloride) (1)

Genes whose perturbation gives this phenotype, continued:
- EFM5: null, classical genetics, decreased trimethylation of lysine 79 PMID:25446118
- UPA1: null, classical genetics, G2/M | nocodazole (20μg/ml), ~40% reduction in the methylation of R37 in the null mutant compared to wt cells synchronized in G2/ PMID:37436802
- EMP24: null, classical genetics, Gas1p accumulates in precursor form PMID:19433630
- BCK1: null, classical genetics, shift from rich (YPD) to poor carbon (YPG/E) source, failure in nutrient-dependent phosphorylation and destruction of Cln2p after a shift from a rich to  PMID:41985085
- GCN1: null, classical genetics, Gcn2p-dependent phosphorylation of eIF-2alpha on S51 is abolished under both starvation and non star PMID:8497269
- CDC28: conditional, classical genetics, elevated temperature (37°C), reduction in the phosphorylation of Cdc6p PMID:8930895; conditional, classical genetics, elevated temperature (38°C) | alpha factor (5μM), reduction in phosphorylation of Pds1p in G1 phase arrested cells PMID:12050115; conditional, classical genetics, elevated temperature (38°C) | hydroxyurea (200mM), reduction in phosphorylation of Pds1p in S phase arrested cells PMID:12050115; 4 more
- SDO1: null, classical genetics, ~ 3-fold increase in protein carbonylation, indicative of protein oxidation; treatment with iron che PMID:32944219
- STE7: null, classical genetics, low nitrogen (SLAD), reduced phosphorylation of Vip1p at S77 (ratio of 0.11) relative to wt, during pseudohyphal growth i PMID:29939992
- SIZ1: null, classical genetics, decreased sumoylation PMID:19139279; null, classical genetics, UV irradiation, UV-induced sumoylation of K1487 decreased; some high molecular weight sumoylation enhanced PMID:19384408
- PMT4: null, classical genetics, Axl2p is under-glycosylated PMID:10366591; null, classical genetics, Cts1p is under-glycosylated; mutant has no obvious growth phenotype PMID:8585318; null, classical genetics, decreased O-mannosylation of Ncw2p PMID:33945065
- JHD2 (histone demethylase): overexpression, classical genetics, decreased K4 trimethylation (substantial) and dimethylation (subtle) PMID:19346402; activation, classical genetics, dramatic reduction in the global levels of lysine 4 trimethylated histone H3 (H3K4me3); marginal red PMID:36167807; activation, classical genetics, significant reduction in histone H3 lysine 14 acetylation (H3K14ac) relative to wt PMID:36167807; 2 more
- SAH1: null, classical genetics, null mutant contains reduced levels of proteins containing asymmetrically dimethylated arginine resi PMID:42220211; null, classical genetics, significant decrease in the levels of tri-methylated H3K36Me3 and H3K4Me3 in the null mutant; reduce PMID:42220211
- UBP6: null, classical genetics, quantity of ubiquitinated Ste6* decreased by 50-70%, and chain lengths were shorter PMID:32401766; null, classical genetics, quantity of ubiquitinated ΔssPrA decreased by 50-70%, and chain lengths were shorter PMID:32401766
- UBC4: null, classical genetics, reduction in polyubiquitination of Ysh1p PMID:32009536
- GAA1: conditional, classical genetics, elevated temperature (37°C), GPI anchor precursor is not attached to proteins PMID:7730400
- VRG4 (GDP-mannose transporter): unspecified, classical genetics, O-glycosylation defect PMID:9395539; unspecified, classical genetics, invertase (Suc2p) is incompletely glycosylated PMID:8632002
- SPO77: null, homozygous diploid, decreased phosphorylation of Ssp1 PMID:27182947; null, homozygous diploid, sporulation, decreased phosphorylation of histone H4 on serine 1 during sporulation PMID:32788308
- HOS1 (histone deacetylase): overexpression, classical genetics, acetylation of Smc3p decreased relative to wildtype PMID:20797861
- PKH2: null, classical genetics, decreased phosphorylation on residue T570; 20% PMID:22319457
- ELM1: null, classical genetics, nocodazole block release, increase in the dephosphorylated form of Bnr1p during cytokinesis PMID:26771880
- SLG1: null, classical genetics, 55% reduction in the basal level of Slt2p phosphorylation at atmospheric pressure (0.1 MPa) PMID:37379203; null, classical genetics, high pressure (25MPa), 60% reduction in the pressure-dependent increase in Slt2p phosphorylation PMID:37379203
- PMR1: null, classical genetics, decreased outer chain glycosylation; partially restored by the addition of 100 mM CaCl2 to the growt PMID:10361284; null, classical genetics, low Ca2+ medium (0.2 mM), decreased outer-chain glycosylation of periplasmic invertase; partially suppressed by Ca2+ supplemen PMID:1379856; null, classical genetics, decreased O-linked glycosylation; partially reversed by Mn2+ supplementation PMID:9571246; 2 more
- RHO1: conditional, classical genetics, elevated temperature (39°C), decrease in the heat shock-induced phosphorylation of Slt2p (Mpk1p) at T190/Y192 PMID:10625705; conditional, classical genetics, elevated temperature (37°C), decreased heat shock-induced phosphorylation of Slt2p (Mpk1p) at T190/Y192; specific to all rho1A bu PMID:11574532
- NEO1 (aminophospholipid-translocating P4-type ATPase NEO1): repressible, classical genetics, N-glycosylation of invertase is impaired; Endo H treatment and invertase size are consistent with im PMID:30981741; repressible, classical genetics, glycosylation of Gas1p is impaired; Gas1p size in Endo H treated samples is consistent with impaired PMID:30981741
- PER1: null, classical genetics, Gas1p accumulates in precursor form PMID:19433630
- HPR1: null, classical genetics, reduced dimethylation of residue K42 PMID:21685365
- RAS2 (Ras family GTPase RAS2): null, classical genetics, hydrogen peroxide (1mM), reduced accumulation of hyperphosphorylated Slt2p in hydrogen peroxide treated cells, indicative of  PMID:32641451; null, classical genetics, significant reduction in glucose-mediated histone H3 lysine 4 trimethylation (H3K4me3) relative to w PMID:36167807; null, classical genetics, significant reduction in histone H3 lysine 14 acetylation (H3K14ac) relative to wt PMID:36167807
- CDC53 (cullin CDC53): conditional, classical genetics, heat shock (37°C), almost complete absence of heat shock induced phosphorylation PMID:17028344; conditional, classical genetics, elevated temperature (37°C) PMID:18353967; repressible, classical genetics, alpha-factor (3 uM), activation-related dual phosphorylation is reduced PMID:20542006
- BRE5: null, classical genetics, accumulation of ER core glycosylated form, p1CPY, indicative of an ER-Golgi trafficking defect PMID:32673164
- LAG2: null, classical genetics, decreased neddylation (rubylation) PMID:19763088
- SIT4: null, classical genetics, phosphorylation of Pdc1p is decreased PMID:23692511
- MRP7 (mitochondrial 54S ribosomal protein bL27m MRP7): reduction of function, classical genetics, reduced levels of the mature, mitochondrial processing peptide (MPP)-processed Mrp7p, and presence o PMID:37115519
- PMS1: null, classical genetics, decreased acetylation of histone H3 on K14 (H3K14), K16 (H4K16) and K56 (H3K56) at the rDNA region PMID:32469861
- RRP6: null, classical genetics, permissive temperature (30°C), non-glycosylated form of invertase is present in periplasmic extracts of cells, due to dysregulation PMID:33439673
- VPS34: null, classical genetics, reduced processing of Prc1p to mature form PMID:18612650; null, systematic mutation set, alkaline phosphatase (ALP) processing to mature form is decreased PMID:19116312; null, systematic mutation set, carboxypeptidase S (CPS) processing to mature form is decreased PMID:19116312
- VMA1: null, systematic mutation set, alkaline phosphatase (ALP) processing to mature form is decreased PMID:19116312; null, systematic mutation set, carboxypeptidase S (CPS) processing to mature form is decreased PMID:19116312
- APL6: null, classical genetics, maturation of proALP does not occur, indicative of mislocalization to a nonvacuolar compartment PMID:9335339; null, systematic mutation set, alkaline phosphatase (ALP) processing to mature form is decreased PMID:19116312
- YPS1: null, classical genetics, accumulation of full length Msb2p, and loss of processing intermediate; exacerbated during nutrient  PMID:18591427
- IML1 (GTPase-activating protein IML1): overexpression, classical genetics, decreased phosphorylation of TORC1 target Sch9p at residue T737, indicative of attenuated TORC1 acti PMID:23716719
- CPR7: null, classical genetics, reduction in diphthamide modified eukaryotic elongation factor 2 (eEF2) relative to wt, and decrease PMID:39825589
- PFY1: null, classical genetics, inefficient maturation of pro-α-factor; accumulation of 19 kDa unglycosylated α-factor precursor PMID:9720869
- RSC2: null, classical genetics, alpha-factor block release, decreased phosphorylation in anaphase PMID:21098112
- ATG15: reduction of function, classical genetics, pro-aminopeptidase I (API) processing to mature API is decreased PMID:8663607
- ARV1: null, classical genetics, Gas1p accumulates in precursor form PMID:19433630; null, classical genetics, immature Gas1p accumulates PMID:26460143; null, classical genetics, permissive temperature (25°C), accumulation of the immature ER form of Gas1p, lacking the GPI anchor; attenuated at 32 deg C; accen PMID:32449190; 1 more
- RSP5: conditional, classical genetics, SD with ammonium sulfate | permissive temperature (30°C), decreased ubiquitination of Gap1p relative to wt upon shift from proline to ammonium-containing medi PMID:14500784; conditional, classical genetics, permissive temperature (30°C), ubiquitylation of Aly2p is decreased PMID:20956561; conditional, classical genetics, arginine-containing | elevated temperature (37°C), large decrease in the mono- and polyubiquitination of Put4p compared to arginine-supplemented cells  PMID:32800549; 1 more
- ALG3: null, classical genetics, carboxypeptidase Y (CPY; Prc1p) is underglycosylated PMID:19433630
- ATG2: null, classical genetics, nitrogen starvation, re-phosphorylation of Sch9p at S737 after 12-24 hours of nitrogen starvation is significantly reduce PMID:33536246
- DRS2: null, systematic mutation set, alkaline phosphatase (ALP) processing to mature form is decreased PMID:19116312; null, systematic mutation set, carboxypeptidase S (CPS) processing to mature form is decreased PMID:19116312
- UBC12: null, homozygous diploid, decreased neddylation (rubylation) PMID:19942853
- ATG1: null, classical genetics, nitrogen starvation, re-phosphorylation of Atg13p after 24 hours of nitrogen starvation is reduced relative to wt, suppor PMID:33536246; null, classical genetics, nitrogen starvation | rapamycin (0.2μg/ml), re-phosphorylation of Atg13p after prolonged (24 hr) nitrogen starvation in rapamycin-treated cells  PMID:33536246
- MNL1: overexpression, classical genetics, altered migration of misfolded carboxypeptidase Y (CPY*), due to elevated mannose trimming PMID:27053108
- CTF18: null, classical genetics, reduction of Smc3p acetylation PMID:23334284
- ALG5: unspecified, classical genetics, underglycosylation; also observed for carboxypeptidase Y (CPY) PMID:7622558
- SPS1: null, homozygous diploid, decreased phosphorylation of Ssp1 PMID:27182947; null, homozygous diploid, sporulation, decreased phosphorylation of histone H4 on serine 1 during sporulation PMID:32788308
- DIS3 (exosome catalytic subunit DIS3): conditional, classical genetics, permissive temperature (30°C), non-glycosylated form of invertase is present in periplasmic extracts of cells, due to dysregulation PMID:33439673
- SKP1: conditional, classical genetics, semi-permissive temperature (30°C), decreased cullin neddylation (rubylation) PMID:19942853
- ECM21: null, classical genetics, nitrogen starvation, ubiquitination of Mup1p, increased 2-3 hours after induction of starvation in wt cells, is not obser PMID:32744498
- SHS1: null, classical genetics, alpha-factor block release, decreased mitotic hyperphosphorylation PMID:9813092
- VAC8: null, systematic mutation set, alkaline phosphatase (ALP) processing to mature form is decreased PMID:19116312; null, systematic mutation set, carboxypeptidase S (CPS) processing to mature form is decreased PMID:19116312
- MSS4 (1-phosphatidylinositol-4-phosphate 5-kinase): repressible, classical genetics, TORC2-dependent phosphorylated species of Ypk1p are substantially reduced, indicating that depletion PMID:30969890
- MEH1: null, classical genetics, high pressure (25MPa), high pressure-induced phosphorylation of the TORC1 substrate Sch9p on T737 observed in wt cells is a PMID:32801125
- ATG7: reduction of function, classical genetics, pro-aminopeptidase I (API) processing to mature API is decreased PMID:10233150
- SPF1: null, classical genetics, decreased glycosylation PMID:10361284
- TRR1: null, classical genetics, mild reduction in urmylation of Ahp1p PMID:32004955
- MOT2: null, classical genetics, reduced levels of ubiquitinated Egd1p PMID:16926149; null, classical genetics, reduced levels of ubiquitinated Egd2p PMID:16926149; reduction of function, classical genetics, levels of ubiquitinated Egd2p somewhat reduced PMID:16926149; 1 more
- MNL2: null, classical genetics, mannose trimming of the glycan substrate from Man9 to Man8 is increased in the null mutant PMID:36217443
- SCH9 (serine/threonine protein kinase SCH9): null, classical genetics PMID:19823048
- BUR2: null, classical genetics, phosphorylation of Ser2 reduced PMID:19328068; null, classical genetics, decreased phosphorylation of Spt5p serine and threonine residues PMID:19365074
- ATG21: null, classical genetics, nutrient-rich medium, pro-aminopeptidase I (API) processing to mature API is decreased PMID:11852075; reduction of function, classical genetics, pro-aminopeptidase I (pApeI) processing to mature aminopeptidase I (mApeI) is decreased, indicative  PMID:25691244; reduction of function, classical genetics, reduction in the lipidation of Atg8p to form Atg8p-PE PMID:25691244
- SWD1: null, classical genetics PMID:11752412
- PMT2: null, classical genetics, decreased O-mannosylation of Cts1p PMID:28598353; null, classical genetics, decreased O-mannosylation of Hsp150p PMID:28598353; null, classical genetics, decreased O-mannosylation of unfolded protein ER targeted GFP PMID:28598353; 1 more
- VRP1: null, classical genetics, reduced processing of Prc1p to mature form PMID:18612650
- MON1: null, systematic mutation set, alkaline phosphatase (ALP) processing to mature form is decreased PMID:19116312; null, systematic mutation set, carboxypeptidase S (CPS) processing to mature form is decreased PMID:19116312
- HSL1: null, classical genetics, hyperphosphorylation severely reduced as cells approach the G2/M phase transition PMID:10490648; overexpression, classical genetics, decreased Slt2p phosphorylation in response to caffeine exposure PMID:19713762
- SEC22: null, classical genetics, Gas1p accumulates in precursor form PMID:19433630
- ALG9: null, classical genetics, underglycosylation of secreted proteins PMID:8692962
- GTT1: null, classical genetics, decreased glutathionylation of Yvc1p PMID:27708136
- BOL3: null, classical genetics, decreased lipoylation of oxoglutarate dehydrogenase (KDH); defect further enhanced in a bol1 bol3 do PMID:27532773
- DOP1: conditional, classical genetics, elevated temperature (37°C), decreased levels of phosphorylated Snc1p, normally present on the membrane-localized pool PMID:16301316; conditional, classical genetics, elevated temperature (30°C), N-glycosylation of invertase is impaired; invertase size relative to an och1 null is consistent with PMID:30981741; repressible, classical genetics, N-glycosylation of invertase is impaired; Endo H treatment and invertase size are consistent with im PMID:30981741; 1 more
- SAT4 (serine/threonine protein kinase SAT4): overexpression, classical genetics PMID:25117470
- YPK1: null, classical genetics, reduced processing of Prc1p to mature form PMID:18612650
- SLM4: null, classical genetics PMID:22553361; null, classical genetics, atmospheric pressure (0.1MPa), significant reduction in the basal level of phosphorylation of the TORC1 substrate Sch9p on T737 at  PMID:32801125; null, classical genetics, high pressure (25MPa), high pressure-induced phosphorylation of the TORC1 substrate Sch9p on T737 observed in wt cells is a PMID:32801125
- OST4: null, classical genetics, accumulation of underglycosylated forms of CPY PMID:8621712
- MNN10: unspecified, classical genetics, invertase (Suc2p) is incompletely glycosylated PMID:2014241
- CDC36: null, classical genetics, reduced levels of ubiquitinated Egd2p PMID:16926149
- ESA1: conditional, classical genetics, elevated temperature (36°C), acetylation of histone H4 in bulk chromatin is reduced PMID:19822662; reduction of function, classical genetics, decreased K12 acetylation of histone H4 in subtelomeric heterochromatin PMID:21249184; conditional, classical genetics, nitrogen starvation | elevated temperature PMID:22539722; 1 more
- STT4: conditional, classical genetics, heat shock (38°C), heat shock induced phosphorylation is significantly decreased PMID:12015967; repressible, classical genetics, alpha-factor (3 uM), activation-related dual phosphorylation is reduced PMID:20542006
- ANP1: unspecified, classical genetics, invertase (Suc2p) is incompletely glycosylated PMID:2014241
- DFG10: null, classical genetics, CPY is hypoglycosylated PMID:20637498; unspecified, homozygous diploid, CPY is hypoglycosylated PMID:20637498
- SEC17: conditional, classical genetics, permissive temperature (30°C), accumulate core-glycosylated (ER-form) invertase PMID:15942868
- SPP1: null, classical genetics PMID:11752412; null, classical genetics, elevated temperature (37°C), H3K4 (lys4) trimethylation reduced to a third at 25 deg C and greatly reduced at 37 deg C PMID:18845545
- SEH1: null, classical genetics, decreased phosphorylation of the C-term. region of TORC1 target Sch9p, which contains 5 TORC1 sites, PMID:23974112
- VMA22: null, systematic mutation set, alkaline phosphatase (ALP) processing to mature form is decreased PMID:19116312; null, systematic mutation set, carboxypeptidase S (CPS) processing to mature form is decreased PMID:19116312
- SIR3: null, classical genetics PMID:22586263
- HXK1: null, classical genetics, blocking fructose-1,6-biphosphate biosynthesis results in a significant reduction in glucose-mediate PMID:36167807
- RKM2: null, classical genetics, lysine residue at position 10 of Rpl12Ap and Rpl12Bp is not methylated PMID:17005568
- AMA1: null, homozygous diploid, cells induced for meiosis PMID:16079231; null, homozygous diploid, ratio of active, phosphorylated to inactive, unphosphorylated Smk1p is reduced in meiosis PMID:21118994; reduction of function, homozygous diploid, ratio of active, phosphorylated to inactive, unphosphorylated Smk1p is reduced in meiosis PMID:21118994
- CDC34: conditional, classical genetics, heat shock (37°C), heat shock induced phosphorylation slightly reduced relative to wt PMID:17028344; conditional, classical genetics, elevated temperature (37°C), decreased ubiquitination of Fzo1p PMID:18353967; repressible, classical genetics, alpha-factor (3 uM), activation-related dual phosphorylation is reduced PMID:20542006
- CSF1 (Csf1p): null, classical genetics, Gas1p accumulates in precursor form PMID:19433630
- PKP2: null, classical genetics, Pda1p is not phosphorylated PMID:18180296
- VPS54: null, classical genetics, reduced processing of Prc1p to mature form PMID:18612650
- SAK1: null, classical genetics, glucose (0.05%), significant reduction in phosphorylation of Snf1p on T210 following a shift down from 2% to 0.05% gl PMID:42325583
- CBF2: null, classical genetics, elevated temperature (37°C), ubiquitination of Kar9p is significantly reduced PMID:26906737
- RPD3: null, classical genetics, decreased acetylation of H4K16 at the rDNA locus PMID:22621897; null, classical genetics, during log phase of diauxic shift PMID:23689130
- PEP4: null, classical genetics, pro-API is not processed to mature API PMID:7593182; null, systematic mutation set, alkaline phosphatase (ALP) processing to mature form is decreased PMID:19116312; null, systematic mutation set, carboxypeptidase S (CPS) processing to mature form is decreased PMID:19116312; 2 more
- TPK2: null, classical genetics, reduction in the ubiquitination of Jhd2p PMID:36167807; null, classical genetics, significant reduction in histone H3 lysine 14 acetylation (H3K14ac) relative to wt PMID:36167807; null, classical genetics, significant reduction in histone H3 lysine 4 trimethylation (H3K4me3) relative to wt; increasing glu PMID:36167807; 1 more
- REC102: null, homozygous diploid, 3 hrs in meiosis PMID:15044957
- ALY2: null, classical genetics, Dip5p ubiquitylation is decreased PMID:20956561
- NFU1: null, classical genetics, decreased lipoylation of Kgd2p PMID:27532772; null, classical genetics, decreased lipoylation of Lat1p PMID:27532772; null, classical genetics, decreased lipoylation of cellular proteins PMID:27532773; 2 more
- ATG4: reduction of function, classical genetics, pro-aminopeptidase I (API) processing to mature API is decreased PMID:9649430
- FAB1: null, systematic mutation set, alkaline phosphatase (ALP) processing to mature form is decreased PMID:19116312; null, systematic mutation set, carboxypeptidase S (CPS) processing to mature form is decreased PMID:19116312
- PEP3: null, classical genetics, reduced processing of Prc1p to mature form PMID:18612650; null, systematic mutation set, alkaline phosphatase (ALP) processing to mature form is decreased PMID:19116312; null, systematic mutation set, carboxypeptidase S (CPS) processing to mature form is decreased PMID:19116312
- VMA8 (H(+)-transporting V1 sector ATPase subunit D): null, classical genetics, alkaline phosphatase (ALP) processing to mature form is decreased PMID:19116312; null, classical genetics, carboxypeptidase S (CPS) processing to mature form is decreased PMID:19116312
- OST1 (dolichyl-diphosphooligosaccharide--protein glycotransferase subunit OST1): conditional, classical genetics, permissive temperature (25°C), underglycosylation PMID:7622558; conditional, classical genetics, permissive temperature (25°C), asparagine-linked glycosylation; similar results at 37 deg C PMID:7860628; conditional, classical genetics, permissive temperature (25°C), underglycosylation PMID:7860628
- DBF4: conditional, classical genetics, elevated temperature (37°C) | alpha factor block release, phosphorylation of Mcm2p is blocked when cells are shifted to the non-permissive temperature at the  PMID:9407029
- LRP1: null, classical genetics, permissive temperature (30°C), non-glycosylated form of invertase is present in periplasmic extracts of cells, due to dysregulation PMID:33439673
- KAR9: null, classical genetics, phosphorylation of Snf1p is strongly reduced PMID:29643469
- RFT1: repressible, classical genetics, carboxypeptidase Y is underglycosylated PMID:11807558; repressible, classical genetics, decrease in the addition of N-linked glycans to CPY resulting the characteristic ladder of CPY inter PMID:38886340
- OXA1: null, classical genetics PMID:17976194
- VMA7: null, systematic mutation set, alkaline phosphatase (ALP) processing to mature form is decreased PMID:19116312; null, systematic mutation set, carboxypeptidase S (CPS) processing to mature form is decreased PMID:19116312
- HRT3: null, classical genetics, decreased ubiquitination of Dld3p PMID:31789040; null, classical genetics, decreased ubiquitination of Nce103p PMID:31789040
- ATG9: null, homozygous diploid, sporulation, decreased phosphorylation of histone H4 on serine 1 during sporulation PMID:32788308
- COG8: reduction of function, classical genetics, nutrient-rich medium PMID:20065092
- TBF1: conditional, classical genetics, permissive temperature (25°C), reduction in HO-induced Rad53p phosphorylation PMID:23222485; reduction of function, classical genetics, reduction in HO-induced Rad53p phosphorylation PMID:23222485
- GAL11: null, classical genetics, reduced processing of Prc1p to mature form PMID:18612650
- WSC4: null, classical genetics, phosphoryation of T190 and/or Y192 reduced compared to wildtype, although caspofungin-mediated activ PMID:14665455
- UBP3 (mRNA-binding ubiquitin-specific protease UBP3): null, classical genetics, accumulation of ER core glycosylated form, p1CPY, indicative of an ER-Golgi trafficking defect PMID:32673164
- KRE6: null, classical genetics, reduced processing of Prc1p to mature form PMID:18612650
- VPS29: null, systematic mutation set, alkaline phosphatase (ALP) processing to mature form is decreased PMID:19116312; null, systematic mutation set, carboxypeptidase S (CPS) processing to mature form is decreased PMID:19116312
- BEM1: null, classical genetics, minimal media, ~50% reduction in Kss1p phosphorylation PMID:31940256; reduction of function, classical genetics, minimal media, reduction in Kss1p phosphorylation PMID:31940256
- ELO3: null, classical genetics, α-factor (20μg/ml), no increase in the phosphorylation of Fus3p in the presence of α-factor (bar1 mutant background) as  PMID:28745545
- YEF3: overexpression, heterozygous diploid, Sui1p is also known as eIF2alpha PMID:22888004
- GDT1 (putative ribosome biosynthesis protein GDT1): null, systematic mutation set, glycosylation defect PMID:27075443
- FAT1: null, classical genetics, Gas1p accumulates in precursor form PMID:19433630
- TSC11: repressible, classical genetics, TORC2-mediated Ypk1 phosphorylation decreased concomitantly with Avo3 degradation PMID:30969890
- MDM30: null, classical genetics PMID:18353967
- VPH2: null, systematic mutation set, alkaline phosphatase (ALP) processing to mature form is decreased PMID:19116312; null, systematic mutation set, carboxypeptidase S (CPS) processing to mature form is decreased PMID:19116312

Further genes annotated to more specific terms (46):
TEL1, TOR1, PPH3, DNA2, SSK2, PSY2, MBF1, SSK22, XRS2, SGS1, ARC18, DIA2, UFD2, CRD1, VPS61, RCY1, SSK1, VPS25, SNT1, RIC1, RPH1, GLC7, TAF14, SAC6, MRE11,
AVO1, HCM1, SYS1, BTS1, PBS2, YIH1, RPS3, ICT1, VPS63, TLG2, RGP1, RTT101, SML1, CDC37, EXO1, RAD50, SNF7, MSB2, SIF2, HOS2, TOM1
